Organism: Homo sapiens
Source: Gene Ontology annotations
Aspect: biological process
Evidence codes: IDA direct assay; IEA electronic annotation; ISS sequence or structural similarity

Genes annotated directly (2):
- CCN3 (cellular communication network factor 3): involved in, IDA PMID:20139355; IEA
- NAA35 (N-alpha-acetyltransferase 35, NatC auxiliary subunit): involved in, ISS; IEA

Further genes annotated to more specific terms (2):
- DDIT3 (DNA damage inducible transcript 3)
- PRNP (prion protein (Kanno blood group))

GO term: smooth muscle cell proliferation
The multiplication or reproduction of smooth muscle cells, resulting in the expansion of a cell population.
Identifier: GO:0048659
Synonyms: SMC proliferation
Parent terms: is a muscle cell proliferation
Child terms with annotated genes: vascular associated smooth muscle cell proliferation (2)
